# Ergotamine D-tartrate

Organism: Homo sapiens
Source: DSigDB
Evidence: approved drug, PubChem bioassay activity

Targets (5):
- AR (androgen receptor): Potency 4.9194 uM; Ratio Potency (uM) 5.95998 uM; Ratio Potency (uM) 9.8192 uM; Potency 14.4126 uM
- TDP1 (tyrosyl-DNA phosphodiesterase 1): Potency 21.136 uM; Potency 23.715 uM
- ESR1 (estrogen receptor 1): Ratio Potency (uM) 40.6049 uM; Potency 61.9315 uM
- AHR (aryl hydrocarbon receptor): AhR Potency (uM) 11.3491 uM; AhR Potency (uM) 54.7044 uM
- PPARG (peroxisome proliferator activated receptor gamma): Potency 43.8442 uM
